Organism: Rattus norvegicus
Source: Gene Ontology annotations
Aspect: molecular function
Evidence codes: IDA direct assay; IEA electronic annotation; ISO sequence orthology; ISS sequence or structural similarity

Genes annotated directly (6):
- Atp5mc2 (ATP synthase membrane subunit c locus 2): enables, IDA PMID:11588987
- Atp5mc3 (ATP synthase membrane subunit c locus 3): enables, IDA PMID:11588987
- Best1 (bestrophin 1): enables, ISO
- Kcnk1: enables, ISS; IEA; ISO
- Kcnk2: enables, IDA PMID:23021213; ISO
- Slc1a5 (solute carrier family 1 member 5): enables, IDA PMID:10698697

Further genes annotated to more specific terms (176):
Abcc9, Ano1, Ano10, Ano2, Ano4, Ano5, Ano6, Ano7, Ano8, Ano9, Anxa6, Aqp1, Aqp6, Asic1, Asic2, Asic3, Asic4, Asic5, Best2, Best3, Best4, Bnip1, Calhm1, Catsper1, Catsper2,
Catsper4, Ccdc51, Cftr, Chrna1, Chrna10, Chrna2, Chrna3, Chrna4, Chrna5, Chrna6, Chrna7, Chrna9, Chrnb1, Chrnb2, Chrnb3, Chrnb4, Chrnd, Chrne, Chrng, Clca1, Clca2, Clca4, Clca4l, Clca5, Clns1a,
Cnga1, Cnga2, Cnga3, Cnga4, Cngb1, Cngb3, Gabra1, Gabra2, Gabra3, Gabra4, Gabra5, Gabra6, Gabrb1, Gabrb2, Gabrb3, Gabrd, Gabre, Gabrg1, Gabrg2, Gabrg3, Gabrp, Gabrq, Gabrr1, Gabrr2, Gabrr3,
Glra1, Glra2, Glra3, Glra4, Glrb, Gria1, Gria2, Gria3, Gria4, Grid1, Grid2, Grik1, Grik2, Grik3, Grik4, Grik5, Grin1, Grin2a, Grin2b, Grin2c, Grin2d, Grin3a, Grin3b, Hcn1, Hcn2,
Hcn4, Htr3a, Htr3b, Itpr1, Itpr2, Itpr3, Kcne2, Kcnh2, Kcnh3, Kcnh4, Kcnh6, Kcnh7, Kcnj1, Kcnj10, Kcnj11, Kcnj12, Kcnj13, Kcnj14, Kcnj15, Kcnj16, Kcnj2, Kcnj3, Kcnj4, Kcnj5, Kcnj6,
Kcnj8, Kcnj9, Kcnk18, Kcnma1, Kcnmb1, Kcnmb2, Kcnmb3, Kcnmb4, Kcnn1, Kcnn2, Kcnn3, Kcnn4, Kcnt1, Kcnt2, Mcoln1, Mcoln3, P2rx1, P2rx2, P2rx3, P2rx4, P2rx5, P2rx6, P2rx7, Pacc1, Pex5l,
Pkd1l3, Pkd2l1, Ryr1, Ryr2, Ryr3, Scnn1a, Scnn1b, Scnn1g, Slc17a7, Slc1a7, Tmem63a, Tmem63b, Tmem63c, Tpcn1, Tpcn2, Trpa1, Trpc3, Trpm2, Trpm4, Trpm5, Trpm8, Trpv1, Trpv6, Ttyh1, Ttyh2,
Ttyh3

GO term: ligand-gated channel activity
Enables the transmembrane transfer of a solute by a channel that opens when a specific ligand has been bound by the channel complex or one of its constituent parts.
Identifier: GO:0022834
Parent terms: is a gated channel activity
Child terms with annotated genes: ligand-gated monoatomic ion channel activity (178); transmitter-gated channel activity (60); monoatomic ion-gated channel activity (31); ATP-gated ion channel activity (9); intracellularly calcium-gated channel activity (21)
